PMC9987802-pone.0282564.s002.xlsx-ETAvsMTX up-GeneSymbol
Homo sapiens, Enrichr library Rummagene signatures

Study: PMC9987802
Set type: gene sets mined from supplementary tables of open-access papers
Resource: https://rummagene.com/

Labelled up (150):
CTNNBIP1, NCF1B, SEMA4D, SLC32A1, H2AC21, H3C13, VSIR, CLEC10A, FOS, SLC16A5, TMC8, KRTAP1-4, CITED4, TUBB2A, H1-1, S100B, BAMBI, VMO1, JDP2, NDRG2, LEF1, WDR45B, TNFSF12, RIN1, RNPEP,
FBXO41, RPS6KA4, KLF11, ID1, SIRPB1, HEXD, CDC42EP1, GPR42, CDKN2D, KBTBD11, MAB21L2, PPM1F, ASGR1, H1-3, GPBAR1, ABHD14A, BCL11A, SIRPG, TSPAN14, PNKD, QDPR, BCR, FBXO32, TNFSF9, LYRM9,
TRERF1, YBEY, PRAM1, IGLL1, NFAM1, IGLL5, ARHGEF18, ADAP2, LCE1E, NACC2, EPB42, LRRD1, ZNF362, ATF7IP2, PPM1N, FAM117B, KRTAP1-1, PYCARD, STN1, ZNF580, RAB11FIP1, CALHM6, RNF144B, ARHGAP1, RAB37,
CTSG, NCLN, CBX4, THEMIS2, SCML4, H3C14, TMEM170B, SAP25, FAM120C, SSBP4, LRRC14, LCE1B, THRA, FFAR3, RHBDL1, JUNB, LDOC1, APBB1, MAP6D1, TNFSF13, TECPR1, ABCD3, CDKN1C, IMPA2, PIM2,
MARVELD1, PCYOX1L, NEURL1, NCF1C, PECAM1, FBXL16, PSTPIP1, AVPI1, H1-10, KRT1, DEFA5, FKBP5, MAL, HMGB2, PRSS36, PER1, RASA4B, RCSD1, DGLUCY, RASA4, ICAM4, LY6E, RRAS, SLC18B1, H3C15,
KRTAP1-3, TCEA3, RAB43, CA5B, DENND6A, GZF1, APBA2, DISC1, NCF1, ZBTB47, CH25H, CCND3, CCR10, ABHD8, TPCN1, SNAI1, MNT, TNFSF12-TNFSF13, MRPL55, RAB11FIP4, DGKZ, EPHX2, LCE1C, ASB13, KRTAP1-5
